Set: Vaccinia virus cowpox A-type inclusion protein
Species: Homo sapiens
Database: Enrichr library Virus-Host PPI P-HIPSTer 2020
Set type: human proteins that interact, or are predicted to interact, with a virus or viral protein
Resource: http://phipster.org/

Genes (397):
ABI1 ABL1 ABTB3 ACBD7 ACTN4 ADGRA2 AFG2A ANK1 APC APP ARFIP2 ARHGEF37 ARHGEF38 ARHGEF4 ASAP1 ASB9 ATM ATP1B1 ATP5F1B ATP5MC1 ATP5MC2 ATP5MC3 ATP6V1A BAG3 BAIAP2
BAZ2A BBS4 BRCA1 BRD1 BRD2 BRD3 BRD4 BRDT BRPF1 BRPF3 CABIN1 CAMTA2 CASP8 CCNJ CD8A CDC16 CDC23 CDC27 CDC42 CECR2 CENPA CEP68 CFTR CLCF1 CNGA3
COQ7 COX4I1 CRNKL1 CSE1L CTNNB1 CTR9 CUL1 CUL3 CYGB DAXX DMD DNAJC3 DSP DST DUSP13B DYNC1H1 EBI3 ELAVL1 EMC2 EMX1 EP300 EPHA5 EPYC ERN2 ERVK-24
ERVK-8 ERVK-9 ESR1 EVPLL EZR FCHSD1 FGA FGB FGG FKBP4 FKBP8 FKBPL FLNC FTH1 FTH1P19 FTHL17 FTL FTMT GABRB1 GABRG2 GGA1 GGA2 GGA3 GHR GMIP
GNA11 GNAQ GPR148 GRB2 GRK2 GRK3 GSTT2 GSTT2B GTF3C3 H2AC11 H2AC12 H2AC14 H2AC18 H2AC20 H2AC21 H2AC25 H2AC4 H2AC6 H2AC7 H2AJ H2AX H2AZ1 H2AZ2 H2BC1 H2BC12
H2BC12L H2BC15 H2BC21 H2BC3 H2BC4 H2BC9 H3-3A H3-4 H3C1 H4C1 HBM HBQ1 HERVK_113 HEXIM1 HGS HIP1R HMGB1 HMGB3 HOXB1 HSPA8 IFIT1 IFIT1B IFT56 IFT88 IGSF8
ILK INSRR IQCF3 IQCF5 KDM6A KPNA2 KRT9 LARS1 LONRF2 LRRC37A LRRC37A3 LRRC52 LRRTM3 LRTM1 MACF1 MACROH2A1 MACROH2A2 MAPRE1 MARVELD2 MAVS MRPL47 MSN MT-ATP6 MTSS1 MTSS2
MXRA8 MZF1 NEDD9 NF2 NPHP3 NTSR2 NUB1 OGT OR10H2 OR10H3 OR5T1 OR6C68 OR6S1 P08107 P0C6E5 PDPK2P PEX5 PFDN1 PIK3R1 PIK3R2 PIK3R3 PILRB PKN3 PLCB4 PLEC
PLPP4 PMS1 PPFIA4 PPP1CA PPP1CB PPP1CC PPP1R2B PPP2CA PPP2CB PPP2R5C PPP4C PPP5C PPP6C PRKAA2 PRMT9 PRPF6 PSMD1 PSMD3 RAB29 RAB6A RAB6B RAB6C RAC1 RAC3 RAD23B
RAPSN RASL10A RGS9BP RHOA RHOC RHOF RHOG RNF31 ROCK1 RPAP3 RPL13 RPS6KL1 RTN4RL2 RUNX1T1 RUVBL2 SCN3B SDHB SDHD SEC61G SESTD1 SFN SGTA SH3GL2 SHROOM1 SIN3A
SLC25A5 SLC25A52 SMARCA2 SMARCA4 SMYD4 SNX1 SNX2 SNX30 SNX6 SOD2 SOS1 SOX17 SOX2 SOX6 SPATA16 SPO11 SPTA1 SPTAN1 SPTB SPTBN1 SPTBN2 SPTBN5 SQSTM1 SRC SRP72
SSRP1 ST13 ST13P4 ST13P5 STAM STAM2 STAT1 STAT3 STK25 STK3 STK32A STMN4 STUB1 STX10 STX1A STX1B STX7 SUGT1 SUMO2 SYNE1 SYNE3 TAF12 TAF6 TAL1 TANC2
TAP2 TEX14 TIGD7 TLN1 TLR3 TMTC1 TMTC4 TNNI1 TNNI2 TOM1 TOM1L1 TOM1L2 TOMM70 TPM3 TPM4 TRIM24 TRIM28 TRIO TSNARE1 TTC1 TTC13 TTC16 TTC17 TTC21A TTC21B
TTC24 TTC27 TTC28 TTC29 TTC3 TTC39C TTC6 TTC7A TTC7B TTC8 TUBA1A TUBA1B TUBA1C TUBA3C TUBA4A TUBB2A TUBB2B TUBB4B UBALD1 UBC UBD UBTF UCHL5 ULK3 UNC45A
UQCR11 USP8 UTRN VARS1 VAX1 VPREB3 XPO1 YWHAB YWHAE YWHAG YWHAH YWHAQ YWHAZ ZC3H7B ZKSCAN2 ZKSCAN3 ZKSCAN4 ZKSCAN5 ZKSCAN7 ZMYND8 ZNF165 ZNF174 ZNF18 ZNF197 ZNF202
ZNF213 ZNF215 ZNF24 ZNF263 ZNF394 ZNF396 ZNF397 ZNF445 ZNF449 ZNF496 ZNF500 ZNF75CP ZNF75D ZSCAN10 ZSCAN12 ZSCAN21 ZSCAN22 ZSCAN26 ZSCAN29 ZSCAN30 ZSCAN31 ZSCAN9
